Signature: Bladder_Tsunoda05_13genes
Species: Homo sapiens
Database: GeneSigDB
Description: Table 2. The differential expression between KK47 and KK47/DDP20
Tissue: Bladder
Study organism: Human
Platform: Custom cDNA Array
Source paper: PMID 15608674, Table21

Genes (13):
- C1S (complement C1s)
- CLU (clusterin)
- CTSB (cathepsin B)
- DIO2 (iodothyronine deiodinase 2)
- EFEMP1 (EGF-like fibulin extracellular matrix protein 1)
- FOLR1 (folate receptor alpha)
- FOLR2 (folate receptor beta)
- FOLR3 (folate receptor gamma)
- ITPR1 (inositol 1,4,5-trisphosphate receptor type 1)
- NPR3 (natriuretic peptide receptor 3)
- S100P (S100 calcium binding protein P)
- SGK1 (serum/glucocorticoid regulated kinase 1)
- VAV3 (vav guanine nucleotide exchange factor 3)
